# purine deoxyribonucleosides degradation

Organism: Homo sapiens
Source: HumanCyc, ConsensusPathDB

Genes (2):
- ADA (adenosine deaminase)
- PNP (purine nucleoside phosphorylase)
